Organism: Mus musculus
Source: miEAA, miRTarBase mature

microRNAs (2):
- mmu-miR-223-3p
- mmu-miR-301b-3p

microRNA set: Epdr1
